Organism: Homo sapiens
Source: Gene Ontology annotations
Aspect: cellular component
Evidence codes: IPI physical interaction; NAS non-traceable author statement

Genes annotated directly (5):
- IL1A (interleukin 1 alpha): part of, NAS PMID:33482337
- IL1B (interleukin 1 beta): part of, IPI PMID:20802483; IPI PMID:22426547
- IL1R1: part of, IPI PMID:22426547; NAS PMID:33482337
- IL1R2: part of, IPI PMID:20802483
- IL1RAP: part of, IPI PMID:20802483; IPI PMID:22426547; NAS PMID:33482337

GO term: interleukin-1 receptor complex
A protein complex that binds interleukin-1; comprises an alpha and a beta subunit.
Identifier: GO:0045323
Synonyms: IL-1 receptor complex
Parent terms: is a plasma membrane signaling receptor complex
